Organism: Homo sapiens
Source: Rat Genome Database Pathway Ontology annotations
Evidence codes: EXP inferred from experiment

Genes annotated directly: EXP from SMPDB (37):
- ADRA1A (adrenoceptor alpha 1A)
- AOX1 (aldehyde oxidase 1)
- ATP1A1 (ATPase Na+/K+ transporting subunit alpha 1)
- ATP1A2 (ATPase Na+/K+ transporting subunit alpha 2)
- ATP1A3 (ATPase Na+/K+ transporting subunit alpha 3)
- ATP1A4 (ATPase Na+/K+ transporting subunit alpha 4)
- ATP1B1 (ATPase Na+/K+ transporting subunit beta 1)
- ATP1B2 (ATPase Na+/K+ transporting subunit beta 2)
- ATP1B3 (ATPase Na+/K+ transporting subunit beta 3)
- ATP1B4 (ATPase Na+/K+ transporting family member beta 4)
- CACNA1A (calcium voltage-gated channel subunit alpha1 A)
- CACNA2D2 (calcium voltage-gated channel auxiliary subunit alpha2delta 2)
- CACNB1 (calcium voltage-gated channel auxiliary subunit beta 1)
- CHRNA3 (cholinergic receptor nicotinic alpha 3 subunit)
- CHRNA4 (cholinergic receptor nicotinic alpha 4 subunit)
- CHRNB2 (cholinergic receptor nicotinic beta 2 subunit)
- CYP2A6 (cytochrome P450 family 2 subfamily A member 6)
- CYP2B6 (cytochrome P450 family 2 subfamily B member 6)
- DRD1 (dopamine receptor D1)
- FMO3 (flavin containing dimethylaniline monoxygenase 3)
- FXYD2 (FXYD domain containing ion transport regulator 2)
- GRIN1 (glutamate ionotropic receptor NMDA type subunit 1)
- GRIN2A (glutamate ionotropic receptor NMDA type subunit 2A)
- GRIN3A (glutamate ionotropic receptor NMDA type subunit 3A)
- HTR1A (5-hydroxytryptamine receptor 1A)
- KCND2 (potassium voltage-gated channel subfamily D member 2)
- KCNIP2 (potassium voltage-gated channel interacting protein 2)
- OPRM1 (opioid receptor mu 1)
- PCSK2 (proprotein convertase subtilisin/kexin type 2)
- POMC (proopiomelanocortin)
- SCN10A (sodium voltage-gated channel alpha subunit 10)
- SCN1B (sodium voltage-gated channel beta subunit 1)
- SLC6A2 (solute carrier family 6 member 2)
- SLC6A3 (solute carrier family 6 member 3)
- SLC6A4 (solute carrier family 6 member 4)
- UGT1A4 (UDP glucuronosyltransferase family 1 member A4)
- UGT1A9 (UDP glucuronosyltransferase family 1 member A9)

Pathway: nicotine pharmacodynamics pathway
The pathway of nicotine-target interaction and of the biochemical or physiological responses to drug. Nicotine is an agonist of the nicotinic acetylcholine receptors and exerts stimulatory roles. It is also responsible for tobacco dependence.  Prolonged exposure and high levels of nicotine can have toxic effects. Genetic variations can cause differences in the response of the organism to the drug.
Identifier: PW:0001450
Parent terms: is a nicotine drug pathway
